TIGD1 (tigger transposable element derived 1)
Homo sapiens, ChEA3 tissue library, adipose

Content: genes co-expressed with the factor in samples of this tissue

Co-expressed genes (300):
ADAM32, FCRL5, CCDC169, LHFPL5, RP11-749H20.3, FBXO15, RP11-453N18.1, TRAPPC3L, SMG1P3, ERVW-1, TECRL, ADGB, SMG1, VPS13C, TEX35, VPS13D, AP000769.1, CHD9, RP11-9J18.1, CFL1P1, BLTP1, RP11-646I6.3, CHP2, DDHD1, SZT2,
LPP, IGFL4, RP11-536C10.3, RP11-454F8.2, PGBD2, KIAA0825, ZNF471, CYP46A1, KMT2C, TPH2, TMEM14EP, MKRN5P, NOTCH2NLA, SPATA31G1, SLC22A25, RP11-15J10.8, CTD-2554C21.2, SERPINA10, HERC1, SHOC1, RP11-484L7.2, SCART1, SMG1P5, SHPRH, CCSER1,
B4GALNT2, ABCA6, SPATA6L, CFAP69, RNF213, RP11-386I23.1, EPPIN, SMG1P1, ZNF442, RELL1, ASB4, INSYN2A, TAS2R30, SYNE2, DDX3P1, BIRC6, PTPRS, RP11-1264N5.1, SRMP2, CSTPP1, CPLANE1, FYB2, ATF7IP, SNRPGP4, ATAD2B,
ARID1B, TAS2R13, ZNF429, CRYBG3, EFCAB5, ALMS1, ZBTB37, USP34, HECTD4, MAK, RP11-157K17.5, NF1, MYCBP2, ACSM2A, AP002962.1, AHNAK, WDFY3, CSMD3, LOC100421166, UTRN, POTEC, MACF1, BAZ2B, MPV17L, RP1-76C18.1,
DMD, SMAD2, KCNV1, RIF1, UBR4, ZNF264, FMO5, AC003989.3, TSPAN19, GCSAML, ADAM20, BMP2KL, ZNF407, RP11-203I2.2, GGNBP1, XRCC2, RPS27P16, ASH1L, BRWD1, LECT2, HELZ, AC006994.1, TULP4, PRH2, PSMD10P1,
ZEB2, ZNF292, TCAF2, RP11-124L9.2, ANO2, FRYL, RP11-680L20.1, IQCF3, TAS2R18P, SYNE3, KDM5A, ZNF782, LYST, AC005477.1, TAS2R64P, AGO3, INO80D, AKAP9, NRDE2, APLF, BTBD18, FBXL2, PSG3, CTD-2540L5.9, RGPD5,
PRDM5, PLEKHA5, CCDC30, CHRM5, CAPS2, SERBP1P6, ZNF480, INO80C, ZNF814, SLFN12L, AK3P5, HERC2, RP11-393I2.2, RREB1, POU5F2, SRD5A1, RP11-106E7.1, AKR1B15, RPL7L1P9, PRDX3P4, RP11-667K14.8, RLIMP1, CCDC171, C6orf163, KIF1B,
EFCAB6, CCDC144BP, ZNF236, RPS26P21, RDH16, AC159540.14, DIP2C-AS1, TTN, RP1-224A6.8, HTR3B, AC091492.2, ENPP7P12, POTEI, SRP72P2, ARGFXP2, BCAS3, AC004076.7, AL354822.1, ANKRD36, DDX18P1, NECTIN4-AS1, RBMS3, CCDC7, AC079807.3, ZNF91,
PUS7L, CARINH, RP11-477G18.2, MDM4, UVSSA, PSG8, RP11-177N22.2, MAGI2, EFHC1, UBR5, SPTBN1, ZBED6, NFIA, PDE4DIP, SETX, CEACAMP5, CEACAMP10, FGF13, NFAT5, RP11-216N14.7, CEP350, PPP1R26P1, GADL1, USP9X, RP11-288K12.1,
MYLK3, AL365202.1, EFCAB13, ZNF808, BDP1, DST, ZNF75BP, RP11-320P11.1, NBEAL1, ZNF611, AC002543.2, NFX1, ENPP6, TUT4, CDR1, GALR1, TRRAP, CCDC144A, PHC3, CTCFL, KANSL1, MCM9, HLA-DPB2, CLASP2, AC003989.4,
RPS3P7, PCDHGB9P, RP3-415N12.1, PZP, CLN5, RP4-814D15.1, TVP23CP2, ESR2, MTRFR, ZNF141, HIPK3, PCDH9, SPG11, YBX1P3, JMJD1C, TTC34, BRD10, RP11-665C16.1, THADA, POLR2J2, RALGAPA2, RP11-629O1.3, RP11-767L7.1, RP1-168P16.3, RAD51AP1P1,
KALRN, RBM17P2, REDIC1, PRDM7, ENO1P3, RP11-767L7.2, SLC2A3P2, MKLN1, SNRPGP18, ZNF493, FABP2, RP11-420K10.1, NFIB, HSPE1P11, RPL12P24, UGT1A1, RP11-139K1.2, ZNF233, POFUT3, CCDC141, ZNF460, HUWE1, GLB1L3, MED13, AACSP1
